Set: Positive Regulation of Defense Response (GO:0031349)
Species: Homo sapiens
Database: Enrichr library GO Biological Process 2026
Set type: genes annotated to a Gene Ontology biological process
Resource: http://www.geneontology.org/

Genes (143):
AGTR1 IL33 S100A12 TLR9 TNF RNF185 TNFSF4 APP PLSCR2 TLR3 EMILIN1 LRSAM1 FADD MAPK13 TLR8 EREG NAPEPLD CASP5 IL18 TNIP1 CARD8 CYBA CD4 LILRA5 PLSCR1
TTC1 SETD4 TSLP DDT PLA2G2A NLRP10 GNA14 NMI ACOD1 OSM FPR2 TLR2 IRGM IL17RA EMILIN2 IL13 S100A9 CEBPA FEM1A TASL TGFB1 IL15 IFNG RIOK3 CCN4
CD47 CCR2 ZDHHC4 RIPK1 S100A8 CCL3 ZBP1 PTGER4 NINJ1 NLRP6 NKG7 POLR3G CCR1 PDCD4 WNT5A IL1RAP LPL CAMK2N1 CPT1A CCL1 GPSM3 MGST2 TLR7 MEF2C STAT3
TRADD PYCARD IL16 HYAL2 ABCC1 NLRP1 DUOX1 PDE2A SLC15A4 PLA2G7 IL21 NAIP SH2D1B NFKBIZ GZMK NLRP3 RALB GRP CX3CL1 NLRP12 ETS1 IL12B CCL15 RNF31 POLR3C
CCL7 GSDMD GRN GRPR DHX9 ADAM8 IL1R1 POLR3D SIGLEC16 IL2 TRIM56 CCL5 NPAS2 GPR4 IL1A IL1B MAP3K8 GBP5 IFNB1 AKIRIN2 IL23A NLRC4 AGT CASP12 OPTN
KAT5 TNFRSF1A SERPINE1 NFKBIA SNCA ZP3 TLR4 AIM2 IFNK CASP4 IFI35 CASP1 CD1D POLR3F POLR3B LGALS1 DEFB114 MDK
